Organism: Rattus norvegicus
Source: Gene Ontology annotations
Aspect: biological process
Evidence codes: IBA biological aspect of ancestor; IEA electronic annotation; ISO sequence orthology; ISS sequence or structural similarity

Genes annotated directly (3):
- Mcts1 (MCTS1, re-initiation and release factor): involved in, ISS; IBA; IEA; ISO
- Denr: involved in, IBA; IEA; ISO
- Eif3a: involved in, IBA

GO term: translation reinitiation
A gene-specific translational control mechanism where the small ribosomal subunit remains attached to the mRNA following termination of translation, then resumes scanning on the same mRNA molecule and initiates again at a downstream start site. Reinitiation depends on de novo recruitment of the ternary complex that is required to recognize the next AUG codon.
Identifier: GO:0002188
Parent terms: is a cytoplasmic translational initiation
